Compound: PD224396
Species: Homo sapiens
Database: Probes & Drugs

Targets (6):
- MAP2K4 (mitogen-activated protein kinase kinase 4): covalent
- JAK3 (Janus kinase 3): covalent
- MELK (maternal embryonic leucine zipper kinase): covalent
- MAPK1 (mitogen-activated protein kinase 1): covalent
- RPS6KA3 (ribosomal protein S6 kinase A3): covalent
- BTK (Bruton tyrosine kinase): covalent
